# valacyclovir

Organism: Homo sapiens
Source: DSigDB
Evidence: ChEMBL activity

Targets (1):
- DPP4 (dipeptidyl peptidase 4)
